# angiosarcoma

Organism: Danio rerio
Source: Alliance of Genome Resources disease annotations
Evidence codes: IEA electronic annotation; TAS traceable author statement

A vascular cancer that derives from the cells that line the walls of blood vessels or lymphatic vessels.

Associated genes (7):
- tp53 (tumor protein p53): implicated, TAS (fb105) PMID:30192230
- mycb (MYC proto-oncogene, bHLH transcription factor b): implicated via orthology, IEA based on MYC (Hsa)
- ptprbl (protein tyrosine phosphatase receptor type B, like): implicated via orthology, IEA based on PTPRB (Hsa)
- myca (MYC proto-oncogene, bHLH transcription factor a): implicated via orthology, IEA based on MYC (Hsa)
- kcnn4 (potassium intermediate/small conductance calcium-activated channel, subfamily N, member 4): marker via orthology, IEA based on KCNN4 (Hsa) | implicated via orthology, IEA based on KCNN4 (Hsa)
- stat3 (signal transducer and activator of transcription 3 (acute-phase response factor)): implicated via orthology, IEA based on STAT3 (Hsa)
- ptprb (protein tyrosine phosphatase receptor type b): implicated via orthology, IEA based on PTPRB (Hsa)

Further genes annotated to more specific terms (2):
pik3ca kdr

Identifier: DOID:0001816
Synonyms: angiosarcomas; hemangiosarcoma; hemangiosarcomas
Parent terms: is a sarcoma; is a vascular cancer
Child terms with annotated genes: breast angiosarcoma (4)
